Organism: Mus musculus
Source: miEAA, GO Annotations indirect mature

microRNAs (13):
mmu-miR-297c-5p, mmu-miR-466l-5p, mmu-miR-466k, mmu-miR-466p-5p, mmu-miR-466i-5p, mmu-miR-297b-5p, mmu-miR-466e-5p, mmu-miR-1187, mmu-miR-466d-5p, mmu-miR-511-3p, mmu-miR-297a-5p, mmu-miR-466a-5p, mmu-miR-1198-5p

microRNA set: short-chain fatty acid transmembrane transport (GO:0015913)
